TG(22:6(4Z,7Z,10Z,13Z,16Z,19Z)/22:1(13Z)/o-18:0)
Homo sapiens, Harmonizome dataset HMDB Metabolites of Enzymes

Link: http://www.hmdb.ca/metabolites/HMDB55920
Set type: metabolite
Association: protein-metabolite associations by manual literature curation
Measurement: association by literature curation

Genes (34):
- APOA1 (apolipoprotein A1)
- APOA4 (apolipoprotein A4)
- APOA5 (apolipoprotein A5)
- APOB (apolipoprotein B)
- APOC3 (apolipoprotein C3)
- APOE (apolipoprotein E)
- CD36 (CD36 molecule (CD36 blood group))
- CEL (carboxyl ester lipase)
- CES1 (carboxylesterase 1)
- CETP (cholesteryl ester transfer protein)
- CPT1A (carnitine palmitoyltransferase 1A)
- CPT1B (carnitine palmitoyltransferase 1B)
- CPT2 (carnitine palmitoyltransferase 2)
- DGAT1 (diacylglycerol O-acyltransferase 1)
- DGAT2 (diacylglycerol O-acyltransferase 2)
- LIPA (lipase A, lysosomal acid type)
- LIPC (lipase C, hepatic type)
- LIPE (lipase E, hormone sensitive type)
- LIPF (lipase F, gastric type)
- LIPG (lipase G, endothelial type)
- LPL (lipoprotein lipase)
- MGLL (monoglyceride lipase)
- MOGAT1 (monoacylglycerol O-acyltransferase 1)
- MOGAT2 (monoacylglycerol O-acyltransferase 2)
- MOGAT3 (monoacylglycerol O-acyltransferase 3)
- MTTP (microsomal triglyceride transfer protein)
- P4HB (prolyl 4-hydroxylase subunit beta)
- PLB1 (phospholipase B1)
- PNLIP (pancreatic lipase)
- PNLIPRP1 (pancreatic lipase related protein 1)
- PNLIPRP2 (pancreatic lipase related protein 2 (gene/pseudogene))
- PNPLA3 (patatin like domain 3, 1-acylglycerol-3-phosphate O-acyltransferase)
- PNPLA4 (patatin like domain 4, phospholipase and triacylglycerol lipase)
- SLC27A1 (solute carrier family 27 member 1)
